# RHOXF2B (Rhox homeobox family member 2B)

Organism: Homo sapiens
Source: ChEA3 tissue library, breast
Content: genes co-expressed with the factor in samples of this tissue

Co-expressed genes (300):
MTCO1P49, CTD-2057J6.1, MTND2P7, CLDND2, AC073143.1, ZNF123P, CTC-457E21.7, RP11-577N1.2, RP11-678D18.1, OR52B3P, ASS1P11, RP11-572H4.1, RP11-434J24.2, RP11-48B3.2, RP11-12D5.2, COPS5P1, RP11-413E6.2, RP11-63E5.1, NENFP1, OR2F2, RP11-14C10.2, RP11-80I15.1, AF241726.2, AC139712.2, RPS6P12,
OR4K1, JKAMPP1, GAL3ST3, WFDC1, PHB1P17, CICP8, RP11-83M16.1, RP11-170N16.1, HNRNPABP1, RP11-79L9.2, RP11-655M14.14, ARL13A, RP11-622C24.1, SIGLECL1, RP11-366M4.17, OR4A11P, FAM90A8, CTD-2355J17.2, TRPC5, RP3-378P9.1, FAM90A25P, RPL35AP, RP3-380C13.2, RP11-540B6.2, RP11-123C5.5,
IGHVII-65-1, POU3F4, RP11-114M5.3, AC006133.7, SOD1P2, ALPG, RP11-748L13.2, VSIG8, PLCE1P1, RP11-598O8.1, LLNLR-271C9.1, RP11-19P22.7, SLC39A2, TEX38, AVPR1B, TCP10L2, KCNJ13, ITK, ACTRT2, RP3-378P9.2, GAS2L1P2, RP11-107P7.1, NPRL2, EIF4A2P5, PRSS54,
LDLRAD1, NPHS2, FAM47DP, RSL24D1P5, OR55B1P, DNAJB5, SETP6, CTC-360J11.4, IGKV2D-19, SETP20, RP11-435I3.1, CDC42P4, RPL23AP34, RP11-435F13.2, PYHIN5P, ARIH2, ST13P12, SLC22A24, AZGP1P2, PRDX3P1, ST13P10, C16orf46, RP11-11M20.2, TCP10L, TATDN2,
TRAV17, EPO, RPL7P46, ZNF80, RP11-823P9.3, RPL35AP3, OR5W2, RP11-66C24.1, RPS8P3, U82671.8, RP11-308D16.1, AC096579.13, CH25H, AC127383.1, TEX13C, RP4-663N10.2, KRTAP5-6, RP11-1O7.1, SMTNL2, NPIPA5, TCEA1P1, ZNF575, RP11-640I15.2, RP11-39H3.1, RP11-476I15.6,
SLC5A9, OPN1MW, KRT82, RPL12P8, RP11-180P8.5, FOXD4L3, CTC-303L1.1, OLIG2, RP11-456J20.2, PSMA2P1, IGHVII-49-1, SNX29P1, NOA1, TTC16, CINP, AC005229.7, OR1J4, MRPS36P5, CFAP73, CH507-236L23.4, OR56A5, KB-1683C8.1, RP11-218D6.3, RPL21P6, DPRXP4,
STX8, PPP1R2P6, FP325331.1, RP11-597A11.4, RP11-114M5.1, OR10A6, GXYLT1P1, CCNY, ZNF965P, RP11-142L1.3, PARP12, CYCSP20, OR1D2, EMC9, ARID3C, TBX20, PTPRH, OR5G5P, MRPL2P1, RPL31P41, AC008427.2, DIS3L2P1, CTC-471J1.10, SLITRK1, AC018463.5,
ZSWIM5P2, GAPDHP15, PRAMEF34P, OR10S1, SV2C, RP11-347H15.5, TRBV9, BMS1P16, TTC29, AXDND1, ACOXL, MRPL2, RP11-160C18.2, DIRC3, RP11-440I14.4, RP11-548K12.5, FAM90A28P, CHD5, RP11-690C23.3, RP11-757O6.7, MARK2P10, GH2, STYXL2, CNTN2, TRIM21,
OR5H3P, RP11-490K7.4, OR4C7P, RP1-161C16.1, TCEAL7, RP11-93O14.1, GAPDHP14, EEF1GP5, BUB3P1, RP11-269M20.1, ZIK1, RPL7L1P13, PLCZ1, FBXL9P, TMEM239, FUT2BP, SYNE1, RP11-486A14.1, CTBP2P1, URGCP-MRPS24, RPLP1P6, HIGD1B, KATNBL1P4, HOXD3, KRABD2,
SLAMF7, RP11-114H7.2, RP11-690C23.5, RPS6P25, FMO11P, WBP11P1, MAP6, MS4A4E, RP11-120J4.1, RPL5P9, RP11-58A17.2, TOMM22, NFX1, RP11-8J23.1, AC002519.6, HCK, IGKV1D-17, CTC-235G5.2, KCNIP3, IL36B, DRGX, RP11-501C14.7, TIGD6, UBE2MP1, AC097711.1,
RPEP1, BACC1, CYP2W1, CLEC20A, THSD7A, AP000949.1, RP11-114H24.2, KIAA2012, AC005336.5, OR13D3P, RPL7AP7, ABCB11, CNPY1, AC104306.1, FRG2, RP1-202I21.3, RP11-357G3.2, ENPP7P1, RPL35P5, CDRT15L2, RP1-8B22.2, FAM90A20, DNAAF11, MBL1P, RP11-536C10.10,
UTS2, TRPT1, NF1P9, CTD-3233P19.7, MTATP6P25, DDX11L8, MTND1P6, IGHVIII-44, OR6B3, TNFSF12-TNFSF13, STX18, CDK11B, DLEC1P1, OR5M9, RP11-339A7.1, RP11-186O14.7, CHCHD3P1, AC244489.1, ADAMTS7P3, HUNK, PTPRO, KRTAP10-4, RHO, NRTN, FIRRM
